Organism: Homo sapiens
Source: Harmonizome dataset GO Biological Process Annotations 2023
Set type: biological process
Association: gene-biological process associations from curated gene annotations
Measurement: association by literature curation

Genes (8):
CITED1, TYR, ASIP, TRPC1, OCA2, TYRP1, DCT, SLC45A2

Gene set: melanin biosynthetic process
The chemical reactions and pathways resulting in the formation of melanins, pigments largely of animal origin. High molecular weight polymers of indole quinone, they are irregular polymeric structures and are divided into three groups: allomelanins in the plant kingdom and eumelanins and phaeomelanins in the animal kingdom. (Gene Ontology, GO_0042438)
Link: http://amigo.geneontology.org/amigo/term/GO_0042438
